Organism: Homo sapiens
Source: Human Protein Atlas (part 2 of 2)

Genes, continued:
- LPCAT1: (group enriched, 15420607.8 Intensity)
- LPIN1: (group enriched, 818706.0 Intensity)
- LRATD2: (group enriched, 4902911.3 Intensity)
- LRP5: (tissue enriched, 1522.0 Intensity)
- LRRC31: (group enriched, 32055.2 Intensity)
- LRRC8A: (group enriched, 8029009.6 Intensity)
- LRRC8E: (group enriched, 12423.0 Intensity)
- LRRK2: (group enriched, 5865439.3 Intensity)
- LRRN4: (tissue enhanced, 123152.9 Intensity)
- LRTM3: (tissue enriched, 194505.0 Intensity)
- LTC4S: (tissue enriched, 51653203.7 Intensity)
- LTN1: (group enriched, 851760.3 Intensity)
- MAB21L4: (tissue enriched, 12950247.9 Intensity)
- MANBAL: (tissue enriched, 594701.1 Intensity)
- MAP3K11: (group enriched, 288882.1 Intensity)
- MAP3K19: (tissue enriched, 1069533.2 Intensity)
- MAP3K2: (group enriched, 198268.3 Intensity)
- MAP3K6: (group enriched, 805072.3 Intensity)
- MAP3K8: (group enriched, 309639.1 Intensity)
- MARCHF10: (tissue enriched, 43924.4 Intensity)
- MARCHF5: (tissue enriched, 1881757.6 Intensity)
- MAST3: (group enriched, 3970222.5 Intensity)
- MATN3: (tissue enriched, 3990.5 Intensity)
- MBOAT2: (group enriched, 1931848.8 Intensity)
- MBTD1: (tissue enriched, 20430.3 Intensity)
- MCEMP1: (group enriched, 2257910.5 Intensity)
- MCL1: (group enriched, 287259.9 Intensity)
- MCM3AP: (tissue enhanced, 1684869.4 Intensity)
- MCUB: (tissue enhanced, 34347.2 Intensity)
- MED11: (tissue enriched, 364305.5 Intensity)
- MED30: (group enriched, 1530274.3 Intensity)
- MEF2C: (group enriched, 98794.6 Intensity)
- MEN1: (group enriched, 2406370.8 Intensity)
- MICAL2 (microtubule associated monooxygenase, calponin and LIM domain containing 2): (group enriched, 3233236.7 Intensity)
- MIER1: (tissue enhanced, 4677689.4 Intensity)
- MKRN2: (tissue enhanced, 16875228.8 Intensity)
- MLPH (melanophilin): (group enriched, 3387411.9 Intensity)
- MRPL2: (tissue enhanced, 10391041.5 Intensity)
- MRTFB: (tissue enriched, 12227825.9 Intensity)
- MSR1: (tissue enriched, 7499188.3 Intensity)
- MST1R: (group enriched, 7704530.8 Intensity)
- MVP: (tissue enhanced, 321161962.1 Intensity)
- MYH14: (tissue enriched, 1159078341.6 Intensity)
- MYH15: (tissue enriched, 371254.7 Intensity)
- MYO1B: (tissue enriched, 82333861.0 Intensity)
- MYO1F: (group enriched, 13177697.4 Intensity)
- MYO9A: (tissue enriched, 2178828.2 Intensity)
- MYZAP: (tissue enhanced, 11361708.0 Intensity)
- NAALADL2: (tissue enriched, 10746564.2 Intensity)
- NAIP: (group enriched, 1273473.2 Intensity)
- NAPSA (napsin A aspartic peptidase): (group enriched, 54054376.5 Intensity)
- NAV2: (tissue enriched, 17126.3 Intensity)
- NBEAL1: (group enriched, 2908987.5 Intensity)
- NCF1: (group enriched, 4999827.8 Intensity)
- NDC1: (group enriched, 1582534.5 Intensity)
- NDNF: (tissue enriched, 4863628.9 Intensity)
- NDST1: (group enriched, 517721.4 Intensity)
- NEMP1: (group enriched, 585242.0 Intensity)
- NFIA: (tissue enhanced, 11839425.1 Intensity)
- NFKBIA: (group enriched, 33860759.8 Intensity)
- NIBAN2: (tissue enhanced, 158187209.8 Intensity)
- NKAP: (group enriched, 530940.5 Intensity)
- NKX2-1: (tissue enriched, 405610.9 Intensity)
- NOL4L: (group enriched, 51279.5 Intensity)
- NOL9: (group enriched, 1630197.9 Intensity)
- NOVA2 (NOVA alternative splicing regulator 2): (tissue enhanced, 4601161.2 Intensity)
- NPNT: (group enriched, 10174538.6 Intensity)
- NR2C2AP: (tissue enriched, 6024443.9 Intensity)
- NRIP1: (group enriched, 16434.1 Intensity)
- NSMCE3: (group enriched, 641754.0 Intensity)
- NXT2: (tissue enriched, 277903.8 Intensity)
- OASL: (group enriched, 1094234.1 Intensity)
- OBSCN: (group enriched, 198833739.3 Intensity)
- OSMR: (group enriched, 25788.2 Intensity)
- OTULINL (OTU deubiquitinase with linear linkage specificity like): (group enriched, 1440132.8 Intensity)
- OVCA2: (tissue enhanced, 9437193.6 Intensity)
- P2RX7: (group enriched, 1395919.5 Intensity)
- PAPSS2: (tissue enhanced, 15918346.5 Intensity)
- PATJ: (group enriched, 3704901.7 Intensity)
- PAXBP1: (tissue enriched, 1724297.5 Intensity)
- PCSK9: (group enriched, 10905.9 Intensity)
- PDLIM2: (group enriched, 52962700.8 Intensity)
- PDZD2: (group enriched, 883570.9 Intensity)
- PDZD8: (group enriched, 3664830.1 Intensity)
- PECAM1 (platelet and endothelial cell adhesion molecule 1): (group enriched, 99810087.1 Intensity)
- PEG10 (paternally expressed 10): (tissue enriched, 692405.8 Intensity)
- PEX1: (group enriched, 776856.1 Intensity)
- PHF10: (group enriched, 1291611.0 Intensity)
- PHLDA3: (group enriched, 9461593.8 Intensity)
- PIGG (phosphatidylinositol glycan anchor biosynthesis class G (EMM blood group)): (group enriched, 166308.7 Intensity)
- PIK3CB: (tissue enhanced, 3551441.7 Intensity)
- PIM1: (group enriched, 825388.1 Intensity)
- PLA2G4F: (tissue enhanced, 764832.1 Intensity)
- PLAU (plasminogen activator, urokinase): (group enriched, 35253.0 Intensity)
- PLAUR: (group enriched, 239926.9 Intensity)
- PLEKHA3: (tissue enriched, 103076.0 Intensity)
- PLEKHA8: (tissue enriched, 357511.5 Intensity)
- PLEKHH1: (group enriched, 2925608.3 Intensity)
- PLEKHH2: (tissue enriched, 36433.4 Intensity)
- PLEKHM1: (group enriched, 51761.0 Intensity)
- PLLP: (group enriched, 2888165.9 Intensity)
- PLXDC1: (group enriched, 694441.8 Intensity)
- PNLIPRP3: (tissue enriched, 10708.1 Intensity)
- POC1B: (group enriched, 36803074.3 Intensity)
- POGLUT2: (tissue enriched, 2716722.2 Intensity)
- POLD3: (group enriched, 79786.1 Intensity)
- POLR1A: (tissue enriched, 1242583.3 Intensity)
- POLR3D: (tissue enriched, 2392220.5 Intensity)
- POTEE: (tissue enriched, 962822.1 Intensity)
- PPHLN1: (tissue enhanced, 6388034.8 Intensity)
- PPL: (tissue enhanced, 926456677.4 Intensity)
- PPM1M: (group enriched, 69548.9 Intensity)
- PPP1R10: (group enriched, 761350.2 Intensity)
- PRAM1: (group enriched, 804594.8 Intensity)
- PRF1: (group enriched, 21365543.7 Intensity)
- PRKCH (protein kinase C eta): (group enriched, 3437291.0 Intensity)
- PRKCZ: (tissue enriched, 1160121.2 Intensity)
- PRKG2: (group enriched, 3124178.6 Intensity)
- PRODH (proline dehydrogenase 1): (tissue enhanced, 2449064.9 Intensity)
- PRODH2: (group enriched, 2213588.1 Intensity)
- PRPF40B: (tissue enriched, 1662885.3 Intensity)
- PRR15L: (tissue enriched, 13071.0 Intensity)
- PRRT1B: (group enriched, 12870.0 Intensity)
- PRRX1: (tissue enhanced, 8725948.9 Intensity)
- PRX (periaxin): (tissue enhanced, 60638032.3 Intensity)
- PRXL2C (peroxiredoxin like 2C): (group enriched, 21783.5 Intensity)
- PSEN2: (group enriched, 2211028.3 Intensity)
- PTPN1 (protein tyrosine phosphatase non-receptor type 1): (tissue enhanced, 27297183.5 Intensity)
- PTPN12: (group enriched, 8007327.9 Intensity)
- PTPN21: (tissue enriched, 17476.7 Intensity)
- PTPRB: (group enriched, 359364.1 Intensity)
- PXDC1: (tissue enriched, 141658.1 Intensity)
- PXMP4: (tissue enriched, 1121661.3 Intensity)
- PXN: (tissue enhanced, 13841575.6 Intensity)
- QPCTL (glutaminyl-peptide cyclotransferase like): (tissue enhanced, 4790925.2 Intensity)
- RAB17: (tissue enriched, 7362142.6 Intensity)
- RAB38: (tissue enriched, 2977.8 Intensity)
- RADIL: (tissue enriched, 510375.8 Intensity)
- RAF1 (Raf-1 proto-oncogene, serine/threonine kinase): (group enriched, 2996461.9 Intensity)
- RAMP3: (tissue enhanced, 478066.4 Intensity)
- RANBP6 (RAN binding protein 6): (group enriched, 10736629.3 Intensity)
- RAP1GAP2: (group enriched, 15107435.5 Intensity)
- RASGEF1B: (tissue enriched, 6696.7 Intensity)
- RASL12: (group enriched, 117018.9 Intensity)
- RASSF8: (tissue enriched, 41808.3 Intensity)
- RBM23: (tissue enhanced, 16734.6 Intensity)
- RBMS2: (tissue enriched, 346598.4 Intensity)
- RCHY1: (group enriched, 123020.9 Intensity)
- RHOF: (group enriched, 1011199.8 Intensity)
- RIN2: (group enriched, 941973.4 Intensity)
- RNF11: (group enriched, 1628198.0 Intensity)
- RNF149: (group enriched, 1184137.2 Intensity)
- ROS1: (tissue enriched, 8769.8 Intensity)
- RPGRIP1 (RPGR interacting protein 1): (tissue enriched, 27518.8 Intensity)
- RPS6KA5: (group enriched, 825718.5 Intensity)
- RPTN: (tissue enhanced, 18047748.4 Intensity)
- RRAGA: (tissue enhanced, 7853699.2 Intensity)
- RTKN2: (tissue enriched, 80320406.8 Intensity)
- RUFY2: (tissue enhanced, 1210720.5 Intensity)
- RXRB: (group enriched, 1441947.4 Intensity)
- S100A3 (S100 calcium binding protein A3): (tissue enriched, 2095938.2 Intensity)
- S1PR2: (tissue enriched, 181193.0 Intensity)
- SAMD9L (sterile alpha motif domain containing 9 like): (group enriched, 885477.2 Intensity)
- SAXO2: (group enriched, 2783130.5 Intensity)
- SCD: (group enriched, 68846.2 Intensity)
- SCEL: (tissue enhanced, 36669499.5 Intensity)
- SCGB1A1 (secretoglobin family 1A member 1): (tissue enriched, 22545653.5 Intensity)
- SCGB3A1: (group enriched, 73581.8 Intensity)
- SDC1: (group enriched, 11085618.9 Intensity)
- SDR16C5: (tissue enhanced, 3143939.3 Intensity)
- SEC61A2: (group enriched, 366467.6 Intensity)
- SELENON: (tissue enriched, 169594.9 Intensity)
- SELENOS (selenoprotein S): (group enriched, 747967.0 Intensity)
- SEMA3B: (group enriched, 1574494.2 Intensity)
- SENP2: (tissue enriched, 401178.9 Intensity)
- SENP3: (tissue enhanced, 8999937.3 Intensity)
- SENP6: (tissue enriched, 1511129.0 Intensity)
- SERPINB9 (serpin family B member 9): (group enriched, 39038686.7 Intensity)
- SFTPA2: (tissue enriched, 954159420.8 Intensity)
- SFTPB: (tissue enriched, 35335506.7 Intensity)
- SFTPC: (tissue enriched, 47732227.9 Intensity)
- SFTPD: (tissue enriched, 20511954.6 Intensity)
- SGPP1: (group enriched, 32879789.1 Intensity)
- SH2D4A: (tissue enhanced, 6873036.7 Intensity)
- SH3BP1: (group enriched, 4335955.3 Intensity)
- SHANK2: (group enriched, 8765420.2 Intensity)
- SHPRH: (group enriched, 719630.8 Intensity)
- SHROOM4: (tissue enriched, 196669.2 Intensity)
- SIPA1L3: (tissue enriched, 4780676.9 Intensity)
- SIRAL1: (group enriched, 1019030.4 Intensity)
- SLC12A9: (tissue enhanced, 1693917.9 Intensity)
- SLC15A2: (group enriched, 1788312.8 Intensity)
- SLC25A28: (tissue enriched, 11796437.6 Intensity)
- SLC34A2: (tissue enriched, 12230182.5 Intensity)
- SLC35A1: (group enriched, 2234730.9 Intensity)
- SLC66A3 (solute carrier family 66 member 3): (tissue enhanced, 456275.8 Intensity)
- SLC6A14: (tissue enriched, 1699505.3 Intensity)
- SLC6A4 (solute carrier family 6 member 4): (tissue enriched, 126626.6 Intensity)
- SLCO2A1: (group enriched, 39244.3 Intensity)
- SMAD5: (tissue enhanced, 1389200.9 Intensity)
- SMC4: (tissue enriched, 29168991.7 Intensity)
- SMG9: (tissue enriched, 12333411.0 Intensity)
- SNRK: (tissue enriched, 3265431.5 Intensity)
- SNX25 (sorting nexin 25): (group enriched, 73174.7 Intensity)
- SP3 (Sp3 transcription factor): (tissue enriched, 3326522.8 Intensity)
- SPAST (spastin): (group enriched, 3406321.3 Intensity)
- SPHK1: (group enriched, 45293.5 Intensity)
- SPNS2: (tissue enriched, 3745.4 Intensity)
- SPOCK2: (group enriched, 886910.0 Intensity)
- SPRED2: (group enriched, 17852.7 Intensity)
- STARD13: (tissue enhanced, 232279.3 Intensity)
- STARD3NL (STARD3 N-terminal like): (group enriched, 851721.4 Intensity)
- STEAP4: (tissue enhanced, 39370698.2 Intensity)
- STIM2: (tissue enhanced, 566547.4 Intensity)
- STX11: (tissue enhanced, 11735822.4 Intensity)
- SULT2B1 (sulfotransferase family 2B member 1): (tissue enhanced, 5334737.3 Intensity)
- SURF6: (group enriched, 1357883.3 Intensity)
- SUSD2: (group enriched, 117864029.0 Intensity)
- SYT15: (group enriched, 404334.2 Intensity)
- TACSTD2: (tissue enhanced, 22139708.2 Intensity)
- TAP1: (tissue enhanced, 10591548.1 Intensity)
- TAP2 (transporter 2, ATP binding cassette subfamily B member): (tissue enhanced, 10390490.9 Intensity)
- TBC1D2: (group enriched, 2159664.0 Intensity)
- TBX2: (tissue enriched, 285227.2 Intensity)
- TCHH: (tissue enriched, 50260.2 Intensity)
- TDRD15: (group enriched, 8028.3 Intensity)
- TEK: (group enriched, 114240.3 Intensity)
- TEP1: (tissue enhanced, 16971801.1 Intensity)
- TEX14: (tissue enriched, 1558170.8 Intensity)
- TFB2M: (tissue enhanced, 812778.7 Intensity)
- TGS1: (group enriched, 254654.1 Intensity)
- THOC5: (group enriched, 3685220.0 Intensity)
- TIE1: (tissue enriched, 118174.7 Intensity)
- TLR2: (group enriched, 12182567.6 Intensity)
- TMC5: (group enriched, 91935.7 Intensity)
- TMC6: (tissue enriched, 10930881.4 Intensity)
- TMEM100: (tissue enriched, 4669268.2 Intensity)
- TMEM102: (tissue enhanced, 193438.9 Intensity)
- TMEM219: (group enriched, 129527.2 Intensity)
- TMEM222: (tissue enriched, 424688.8 Intensity)
- TMEM243: (group enriched, 4247273.4 Intensity)
- TMEM258: (group enriched, 29371.8 Intensity)
- TMEM41A: (tissue enhanced, 120712.2 Intensity)
- TMEM41B (transmembrane protein 41B): (tissue enriched, 1760325.7 Intensity)
- TMEM51: (tissue enhanced, 3022156.9 Intensity)
- TMEM62: (group enriched, 1745.6 Intensity)
- TMEM63B: (group enriched, 1182615.7 Intensity)
- TMEM9: (group enriched, 449041.5 Intensity)
- TMPPE (transmembrane protein with metallophosphoesterase domain): (group enriched, 900079.7 Intensity)
- TOR3A: (group enriched, 477302.5 Intensity)
- TPO: (tissue enriched, 21456.3 Intensity)
- TPRN: (group enriched, 10669291.9 Intensity)
- TPSB2: (tissue enriched, 442379420.2 Intensity)
- TPST1: (group enriched, 144980.0 Intensity)
- TRAF2: (group enriched, 9341769.6 Intensity)
- TRAF7 (TNF receptor associated factor 7): (group enriched, 113868.8 Intensity)
- TRAK2: (group enriched, 5299056.9 Intensity)
- TREM1: (tissue enriched, 312439.4 Intensity)
- TRIB3: (tissue enriched, 132990.0 Intensity)
- TRIM16: (group enriched, 421776.8 Intensity)
- TRIM23: (tissue enriched, 44255.3 Intensity)
- TRIM29: (tissue enhanced, 20625506.3 Intensity)
- TRIM33: (tissue enriched, 5112987.9 Intensity)
- TSPAN15: (group enriched, 2618221.4 Intensity)
- TTC7B (tetratricopeptide repeat domain 7B): (group enriched, 12845281.2 Intensity)
- TXNIP: (group enriched, 151747.9 Intensity)
- TYROBP: (tissue enhanced, 1154880.3 Intensity)
- UBASH3B: (group enriched, 1196265.6 Intensity)
- UBE2D1: (tissue enhanced, 41587937.9 Intensity)
- UBE3B: (tissue enhanced, 1353416.8 Intensity)
- UBTD1: (group enriched, 519114.6 Intensity)
- UNC13D: (group enriched, 20648274.2 Intensity)
- UPP1 (uridine phosphorylase 1): (group enriched, 1760742.8 Intensity)
- USP16 (ubiquitin specific peptidase 16): (group enriched, 743905.8 Intensity)
- USP6NL: (group enriched, 171398.2 Intensity)
- UXS1: (group enriched, 536761.5 Intensity)
- VANGL1: (group enriched, 681768.6 Intensity)
- VCPKMT: (group enriched, 698929.5 Intensity)
- VEPH1 (ventricular zone expressed PH domain containing 1): (tissue enriched, 5500632.8 Intensity)
- VEZT: (tissue enriched, 1113766.8 Intensity)
- VILL: (group enriched, 1278689.8 Intensity)
- VKORC1L1: (tissue enhanced, 1782524.0 Intensity)
- VPS8: (tissue enhanced, 4163782.0 Intensity)
- VRK3: (tissue enhanced, 131497.6 Intensity)
- WDHD1: (tissue enhanced, 17578684.3 Intensity)
- WDR19: (group enriched, 9156749.9 Intensity)
- WDSUB1: (group enriched, 476287.0 Intensity)
- WHR1: (tissue enhanced, 7882.1 Intensity)
- WIPI1: (group enriched, 9045168.7 Intensity)
- WWC2: (tissue enriched, 16591149.5 Intensity)
- YEATS4: (group enriched, 392051.1 Intensity)
- ZDHHC23 (zDHHC palmitoyltransferase 23): (tissue enriched, 1382151.2 Intensity)
- ZDHHC3: (group enriched, 14682.3 Intensity)
- ZFAND1: (group enriched, 244111.0 Intensity)
- ZFP91: (group enriched, 4026220.2 Intensity)
- ZFR: (tissue enhanced, 57422704.8 Intensity)
- ZNF112: (tissue enriched, 98273.7 Intensity)
- ZNF839: (tissue enriched, 471527.4 Intensity)

Gene class: Elevated expression in lung (tissue (protein))
